# neuron projection guidance

Organism: Danio rerio
Source: Gene Ontology annotations
Aspect: biological process
Evidence codes: IBA biological aspect of ancestor

The process in which the migration of a neuron projection is directed to a specific target site in response to a combination of attractive and repulsive cues.

Genes annotated directly (1):
- plxna1a (plexin A1a): involved in, IBA

Further genes annotated to more specific terms (165):
sema3aa, slit3, plxnb1a, notum2, vasna, cdh2, ephb2b, cntn3b, e2f7, tncb, alcamb, ptch2, kalrna, sdk1b, efnb2a, sema4ga, efnb3a, sema4aa, htr2ab, cyfip1, plxnb3, stat3, lhx9, etv5b, cntn3a.2,
sema7a, robo4, fezf2, adcy1b, vangl2, plxnc1, smo, plxnb2b, si:ch211-129c21.1, lhx1a, arhgef25b, ccl33.3, efna5a, chst11, neo1a, ccdc80l1, npr1b, fgf19, nkx2.2a, col4a5, ext2, lhx2b, si:ch211-113g11.6, plxnb2a.3, robo3,
bsg, dpysl3, mst1ra, lamc1, cntn1a, lamb2l, lamc3, mmp25b, sim1a, tmem184ba, mst1rb, robo1, lama3, e2f8, col4a6, lamb2, sema3c, tenm3, hdc, usp33, isl2a, ppp1r8a, dzip1, sema4e, gdf6a,
unc5a, si:dkeyp-92c9.2, lamc2, npr1a, rest, col6a3, ephb1, efna4, mycbp2, si:ch211-241e1.3, trioa, vegfaa, ahi1, col15a1b, sema3d, ntn5, sema4gb, kif5c, draxinb, dscaml1, ptprfa, smn1, si:dkey-49n23.1, sema4ab, sema5a,
ephb3a, fzd3a, tenm4, plxna4, vaspb, neo1b, cntn3a.1, sema3e, scrib, chrna1, efna3a, slbp, nrp1a, sema4bb, sema5bb, kalrnb, ptprfb, tmem41b, sema6d, plxna2, capn1a, bicd1a, top2b, sema4f, tenm1,
sema3fb, rbpms2a, gli1, extl3, epha4l, atl1, si:ch211-158d24.2, disp1, col19a1, sema4d, sema5ba, scn8aa, arhgef25a, dscamb, apc, enah, pls3, draxina, l1camb, spast, unc5da, chodl, evla, anos1a, efna5b,
lamb4, sema3ab, cpsf1, cdh11, plxna3, ccl39.2, sema3b, cdk5r1b, arnt2, plxnb1b, shha, foxc1a, lamb1b, dcc, efna2a

Identifier: GO:0097485
Synonyms: neuron process guidance; neuron protrusion guidance; neuronal cell projection guidance
Parent terms: is a neuron projection development; part of neuron projection morphogenesis
Child terms with annotated genes: axon guidance (166)
